Organism: Homo sapiens
Source: Gene Ontology annotations
Aspect: biological process
Evidence codes: IBA biological aspect of ancestor

Genes annotated directly (3):
- CTPS1 (CTP synthase 1): involved in, IBA
- CTPS2 (CTP synthase 2): involved in, IBA
- UMPS (uridine monophosphate synthetase): involved in, IBA

Further genes annotated to more specific terms (8):
CAD CMPK1 CPS1 DHFR DHODH MTOR SHMT1 TYMS

GO term: pyrimidine nucleobase biosynthetic process
The chemical reactions and pathways resulting in the formation of pyrimidine nucleobases, 1,3-diazine, organic nitrogenous bases.
Identifier: GO:0019856
Synonyms: pyrimidine base anabolism; pyrimidine base biosynthesis; pyrimidine base biosynthetic process; pyrimidine base formation; pyrimidine base synthesis
Parent terms: is a pyrimidine nucleobase metabolic process; is a nucleobase biosynthetic process; is a pyrimidine-containing compound biosynthetic process
Child terms with annotated genes: 'de novo' pyrimidine nucleobase biosynthetic process (9)
